abnormal mandibule ramus morphology
Mus musculus (genes given as human orthologs), Harmonizome dataset MPO Gene-Phenotype Associations

any structural anomaly of the upturned perpendicular extremity of the mandible (Mammalian Phenotype Ontology, MP_0010150)

Link: http://www.informatics.jax.org/searches/Phat.cgi?id=MP:0010150
Set type: phenotype
Association: gene-phenotype associations from phenotyping studies of knockout mice
Measurement: association by various assays depending on phenotype

Genes (17):
- CACNA1S (calcium voltage-gated channel subunit alpha1 S)
- CHRD (chordin)
- DLX5 (distal-less homeobox 5)
- DLX6 (distal-less homeobox 6)
- GLI2 (GLI family zinc finger 2)
- GSC (goosecoid homeobox)
- IDUA (alpha-L-iduronidase)
- NPR2 (natriuretic peptide receptor 2)
- OTX2 (orthodenticle homeobox 2)
- PAX9 (paired box 9)
- PRKRA (protein activator of interferon induced protein kinase EIF2AK2)
- PTCH1 (patched 1)
- ROR2 (ROR family WNT receptor 2)
- RSPO2 (R-spondin 2)
- TBX1 (T-box transcription factor 1)
- TGFB2 (transforming growth factor beta 2)
- ZIC3 (Zic family zinc finger 3)
